Gene set: PMC7851265 F3
Species: Homo sapiens
Database: Enrichr library PFOCR Pathways 2023
Study: PMC7851265
Set type: genes read from a pathway figure of a published paper
Resource: https://pfocr.wikipathways.org/

Genes (28):
PPIA, GSTM1, RAC1, SLC25A4, PCSK1, SDHB, CDC42, MOG, THY1, STIP1, BASP1, PRDX3, RHOB, SOD1, NCDN, CSRP1, UCHL1, CALR, PRDX2, STMN4, PARK7, NME2, RHOG, ACTB, ANXA2,
SOD2, MBP, GSTM2
